# mmu-miR-351-5p

Organism: Mus musculus
Source: DIANA-TarBase v9

Targets supported by HITS-CLIP (39):
- A130010J15Rik (RIKEN cDNA A130010J15 gene)
- Ap2b1 (adaptor-related protein complex 2, beta 1 subunit)
- Arhgap17 (Rho GTPase activating protein 17)
- Atp1a2 (ATPase, Na+/K+ transporting, alpha 2 polypeptide)
- Ccnj (cyclin J)
- Chd7 (chromodomain helicase DNA binding protein 7)
- Chd9 (chromodomain helicase DNA binding protein 9)
- Chst15 (carbohydrate sulfotransferase 15)
- Dnajc14 (DnaJ heat shock protein family (Hsp40) member C14)
- Gab2 (growth factor receptor bound protein 2-associated protein 2)
- Gmps (guanine monophosphate synthetase)
- H4c1 (H4 clustered histone 1)
- Heg1 (heart development protein with EGF-like domains 1)
- Hnrnpu (heterogeneous nuclear ribonucleoprotein U)
- Hspa5 (heat shock protein family A (Hsp70) member 5)
- Kcns3 (potassium voltage-gated channel, delayed-rectifier, subfamily S, member 3)
- Kdm7a (lysine (K)-specific demethylase 7A)
- Kif1a (kinesin family member 1A)
- Lrrc8b (leucine rich repeat containing 8 family, member B)
- Man1c1 (mannosidase, alpha, class 1C, member 1)
- Mrpl37 (mitochondrial ribosomal protein L37)
- Opa1 (OPA1, mitochondrial dynamin like GTPase)
- Pakap (paralemmin A kinase anchor protein)
- Rab3gap2 (RAB3 GTPase activating protein subunit 2)
- Rbm27 (RNA binding motif protein 27)
- Rhoq (ras homolog family member Q)
- Rnf20 (ring finger protein 20)
- Rora (RAR-related orphan receptor alpha)
- Setd5 (SET domain containing 5)
- Siglec1 (sialic acid binding Ig-like lectin 1, sialoadhesin)
- Spag9 (sperm associated antigen 9)
- Srsf10 (serine and arginine-rich splicing factor 10)
- Stx16 (syntaxin 16)
- Synpo2l (synaptopodin 2-like)
- Tmem123 (transmembrane protein 123)
- Ubap2l (ubiquitin-associated protein 2-like)
- Usp47 (ubiquitin specific peptidase 47)
- Vmp1 (vacuole membrane protein 1)
- Vwa8 (von Willebrand factor A domain containing 8)

Targets supported by Luciferase Reporter Assay (1):
- Angpt2 (angiopoietin 2)

Targets supported by qCLASH (2):
- Rpl35 (ribosomal protein L35)
- Chd1 (chromodomain helicase DNA binding protein 1)
